Regulator (lncRNA or gene): AC024560.2
Species: Homo sapiens
Database: LncTarD

Positively regulated targets (1):
- SIRT1 (sirtuin 1): Prostate cancer, ceRNA(miR-30a-5p), cell proliferation(-);cell invasion(-); PMID 31315374
